Prenatal Exposure Delayed Effects
Homo sapiens, DisGeNET, all sources

UMLS: C0033054
Class: Injury or Poisoning

Score 0.3 or more (12):
- ADORA1 (adenosine A1 receptor)
- ATM (ATM serine/threonine kinase)
- BMP2 (bone morphogenetic protein 2)
- CCN2 (cellular communication network factor 2)
- CYP2D6 (cytochrome P450 family 2 subfamily D member 6 (gene/pseudogene))
- FGF2 (fibroblast growth factor 2)
- FOSB (FosB proto-oncogene, AP-1 transcription factor subunit)
- MAOA (monoamine oxidase A)
- MYOD1 (myogenic differentiation 1)
- OGG1 (8-oxoguanine DNA glycosylase)
- PON1 (paraoxonase 1)
- SIGMAR1 (sigma receptor chaperone 1)

Score 0.1 to 0.3 (1):
- NRGN (neurogranin)
